# regulation of skeletal muscle contraction via regulation of action potential (GO:0014861)

Organism: Homo sapiens
Source: miEAA, GO Annotations indirect mature

microRNAs (28):
hsa-miR-6509-5p, hsa-miR-9-5p, hsa-miR-1468-3p, hsa-miR-651-3p, hsa-miR-1-3p, hsa-miR-6124, hsa-miR-548aj-5p, hsa-miR-196a-5p, hsa-miR-7-1-3p, hsa-miR-196b-5p, hsa-miR-331-5p, hsa-miR-19a-3p, hsa-miR-5681b, hsa-miR-613, hsa-miR-548x-5p, hsa-miR-19b-3p, hsa-miR-586, hsa-miR-3646, hsa-miR-3927-3p, hsa-miR-206, hsa-miR-548g-5p, hsa-miR-548aw, hsa-miR-548f-5p, hsa-miR-203a-3p, hsa-miR-7850-5p,
hsa-miR-6505-5p, hsa-miR-212-3p, hsa-miR-6831-5p
